Organism: Escherichia coli K-12 MG1655
Source: iModulonDB, dataset modulome
Method: independent component analysis of an RNA expression compendium
Expression variance explained: 0.10%

Member genes:
- pdhR (b0113): DNA-binding transcriptional dual regulator PdhR [Transcription]
- aceE (b0114): pyruvate dehydrogenase E1 component [Nucleotide transport and metabolism]
- aceF (b0115): pyruvate dehydrogenase, E2 subunit [Nucleotide transport and metabolism]
- lpd (b0116): lipoamide dehydrogenase [Nucleotide transport and metabolism]
- ndh (b1109): NADH:quinone oxidoreductase II [Energy production and conversion]
- grcA (b2579): stress-induced alternate pyruvate formate-lyase subunit [Function unknown]

iModulon: PDH iModulon
Regulator: NsrR+ArcA+PdhR+Fnr
Function: Pyruvate dehydrogenase; pyruvate formate lyase
Category: Energy Metabolism
Overlap with the known regulon: precision 50%, recall 100%
